# Lymphoblastoid BTO:0000773 X126.126 HM26.GM12878

Organism: Homo sapiens
Source: Enrichr library ProteomicsDB 2020
Set type: proteins with high abundance in a cell line or tissue by mass spectrometry
Resource: https://www.proteomicsdb.org/

Genes (624):
IPO9 UBE2D2 RFK TSLIG3B COMMD7 FLAD1 PTCD3 VRK2 EEA1 ARPC1A CNOT8 GPATCH4 RPUSD3 TRERF1 INTS5 UBE2Z TSLIG2 NOL11 CSTF1 CCDC12 LMTK2 GTPBP1 ATPAF2 PES1 COPS6
PASK SLC25A19 FASTKD1 GNG7 ATP6V0A2 NUP210 INTS7 NUP214 NCF2 GAR1 DPM1 ASMTL AFG3L2 RABGGTA ITIH3 IL3RA ASAH1 XIRP1 DNMBP VRK3 NDUFB3 LYRM2 TBX3 ARHGEF12 SKIC3
ANAPC4 RAP1GDS1 PLXNA2 CDK5RAP3 UFL1 NSUN4 LSM14B MRPS33 CCR7 RBM34 ALKBH4 RBMXL1 PARP10 FCER1G TRANK1 WDR18 ATP11C ABCD3 MANBA DHX16 SLC25A46 GALNT7 LARS2 VMA21 ZC3H12D
NDEL1 MLEC SEC24C KCMF1 TNRC6C PLEKHD1 OXA1L AHDC1 MAN2B1 IFIT2 TAP2 KIF2A ARCN1 ABR MRPL13 OXSR1 CALCOCO1 POGLUT1 EML2 FGD2 NSDHL SSBP2 STARD13 WNK1 ATRX
DPP3 UBA6 ARL8B BTLA SLC25A40 RSBN1 SNX12 HLA-DRB5 ARFGAP3 LRRC47 SMNDC1 TRNT1 TRIP10 PDCD11 ARHGAP15 TRIP4 TFB1M RPA1 F9 CDC34 COG7 TTC21B HSPG2 COMMD4 EIF2A
SAP30BP TBC1D17 HGS FIBP LNPEP SNX29 MRPS16 SDAD1 CYSTM1 MALT1 GTF2IRD1 MAU2 LIX1L CPSF4 DRG2 EIF4G3 NDUFA2 IVL FRYL WRNIP1 AP5Z1 CD79B SPCS3 RAPGEF6 ITGB7
AP3B1 CARM1 CUL2 DDX46 FRMD8 CC2D1A GTF2H1 TRMT5 SCO2 UBE2E1 DBT MT-ND3 DENND2D TMEM230 SNX17 LMCD1 ACTR10 TRAF2 ZC3HAV1 NFXL1 CDC50A AKAP8 ORC4 REST MRPL16
MAPKAPK5 CARD11 NUF2 PHF21A EIF3J AGFG1 DCTN1 YRDC CCDC167 POLG2 FAM76B SLC9A7 PTK2B DOCK8 PITRM1 DLGAP4 MIEF1 PTTG1IP MRPS34 MEAF6 EMC1 SETD3 FBXO11 RNF213 ARFGAP1
BARD1 PIK3R6 C1GALT1 THEMIS2 TAF8 LACTB SH3GLB1 ATPAF1 KYAT3 TRMT61B F10 NDUFS2 HIBCH NOL7 DHRS1 CCM2 KCTD18 HARS2 TNFAIP3 SEPTIN1 HSPA4L DACH1 CCND2 TTC39C WDR75
SPTLC2 NDUFA9 ZNF800 PTDSS1 IRF9 HLA-F RGS19 GATAD2B POLD2 NDC1 TIMM21 HERC5 RPS19BP1 CDKAL1 PLBD2 NUP37 ACAD8 IRF3 HLA-DOA UNC45A EIF1AD LARP7 DDX27 NCOA5 ASCC1
NGDN NCF4 HEXIM2 GTPBP6 NOL12 RASAL3 PATL1 UBE2D1 PTEN TMEM209 BST2 LCK TOP1 PCNP DCAF13 TRAPPC6B MORF4L2 NDUFAF4 CCDC22 SETD1A PARP4 TP53BP1 UTP20 SFXN2 DHODH
BDH2 TRAPPC8 FOCAD RFT1 POLDIP2 SNX20 UBE2Q1 NCF1C SNX14 PAG1 CCDC124 TNFAIP2 PPP1R12A SLC5A6 MX2 LZTR1 DDX56 PAX5 UTP15 ZNF132 RRP12 BAG6 RIPK3 COX18 MRPS18B
SUGP1 NKRF ARHGAP39 ADSL ZBTB2 SIK2 POLR2L BCOR CIAO1 AGPAT5 GSPT2 NFKBIA SCFD2 ALDH5A1 PGAM5 DNM2 AGPAT3 GEMIN6 BMS1 PREB KDM6A SLC4A1AP EAF1 VPS72 CDK7
NPC1 MRPL58 CSPP1 MRPL1 RBM17 ACADS SOAT1 DIS3 CPSF1 RFFL APH1A IPCEF1 OSTF1 RNF214 ORC2 PWP2 IFIT3 RBCK1 C19orf47 ELOA MIOS CDK11B MRPL38 ALG5 STIM1
ECHDC1 SIRT5 EIF2B4 CHUK FBXO6 TSPYL3 FUNDC2 PREP TMEM165 SLC25A20 FAHD2A ACAD10 PSEN1 TNRC18 PPP2R2D ARMC6 EXOC2 DDB1 EXOC1 UTP23 IGLL5 NHLRC3 DUSP11 ATP13A1 MRPL15
DUS2 HAAO AP1G1 BCS1L BCKDHA ANAPC5 NDUFA10 ZNF280C BAK1 TXNDC11 EXOSC6 KRI1 SEC14L1 ACSL1 SYMPK PRPF18 INPP5B FAH PARP9 GEMIN2 STUB1 ARHGAP27 COPG2 GIMAP6 TMEM208
SORL1 PMPCB POLI LOXHD1 CYBB WDR6 USP36 SLC27A4 CLCN7 NEURL4 APEH AMPD3 IGF2 IFI35 PARP14 CUL3 EHMT1 NTMT1 KDM2A CHD8 MRPL39 EVI5 NDUFS4 RAPGEF1 IL2RG
OAS1 RBM12 GNL2 DNAJC10 PPIH SDR39U1 UTP6 RNF31 RABEPK HTATSF1 CHRAC1 LRCH4 EMC6 GNL3 TAF12 NCAPD2 MEPCE RRP8 ANKRD52 OPA3 ARL8A COPG1 EPC1 CHMP3 LARP6
ZNF384 PHF12 CCDC25 MRPS27 PRRC2B ABCE1 MTA2 BAG5 CEND1 TAF6 CHSY1 SCCPDH TIMMDC1 SLC15A4 SGPL1 TUT1 ST6GAL1 CYP7B1 FNDC3A TPP2 KDM4B CNOT1 PDHX VPS33B CSTF2
LATS1 IFI44L NUP155 PSMD8 MECR VAV1 USP18 TBC1D22A PAN3 NOP14 ATF3 PDK3 GPAA1 SSU72 PAPOLA TRAPPC1 TOMM7 CHMP5 EVI2B EEF2K C18ORF21 WAC DDX3Y MED23 ITGB8
ZNF143 PCM1 GATAD2A MRPS15 ADAT1 CR2 ST7 TFIP11 RETSAT ZNHIT2 MPHOSPH10 JAGN1 GCDH PIH1D1 MRPS9 CAPN11 PGPEP1 BCL2L1 NIP7 TRAPPC2L LANCL1 FASTKD5 DDX60 CSK MARS2
GTF3C5 UFD1 FAAP100 IGF2R CASZ1 COMMD2 ETFDH GRAP IKBKG SRP72 EIF2D CASC3 HTT CEP85 TNFSF9 TRAPPC5 UBXN7 ISG20L2 BCKDHB PBK RABGAP1L EPHB6 DCAKD YARS2 KCTD10
RRP15 SEMA4D DHRS7B MRPL54 KATNB1 TSG101 GNG2 NCALD GTF3A CDK5RAP1 SMC2 PML MSTO1 TPCN1 TJAP1 SP110 PHF5A ELP6 ICMT PPP2CB NFS1 OCIAD1 CLIC2 AP2M1 USP40
CBFA2T2 NUCB1 GAS6 ABCB7 SENP6 AVEN NOP16 COG5 DNAJC11 AARS2 ABHD12 CERS4 LGALS8 SLC30A9 PIK3CD MRPL11 MANSC1 COPS4 TTF2 PTPN7 RAD50 OGT PISD NIT1 CYP1B1
GOSR1 ZNF593 PLSCR3 TMEM167B RGL2 CASP7 HPX USP10 CLN6 DDX51 RNGTT SNX6 CLCNKB SREBF2 STAT5A UBE2T LY75 RNASEH2C LYST IRF8 SLC2A5 LIG1 DCAF8 WDR46
